dorsal-ventral compartment boundary of the eye disc
Drosophila melanogaster, Alliance of Genome Resources curated wild-type expression

A compartment boundary that divides the eye disc into dorsal and ventral compartments.

Identifier: FBbt:00111527
Parent terms: is a dorsal-ventral compartment boundary of imaginal disc; part of eye disc

Genes expressed here (1):
- Ser (Serrate): (second instar larval stage, immunohistochemistry) PMID:9716725
